floor plate development
Xenopus tropicalis, Gene Ontology annotations

The progression of the floor plate over time from its initial formation until its mature state.

Identifier: GO:0033504
Parent terms: is a animal gross anatomical part developmental process; part of neural tube development
Aspect: biological process
Evidence codes: ISS sequence or structural similarity

Genes annotated directly (3):
- hes4 (hes family bHLH transcription factor 4): acts upstream of or within, ISS
- foxb1 (forkhead box B1): acts upstream of or within, ISS
- hey1 (hes related family bHLH transcription factor with YRPW motif 1): acts upstream of or within, ISS
